syndrom
Homo sapiens, Harmonizome dataset GeneRIF Biological Term Annotations

Set type: biological term
Association: gene-biological term associations from literature-supported statements describing functions of genes
Measurement: association by literature curation

Genes (12):
- BDKRB2 (bradykinin receptor B2)
- CNR1 (cannabinoid receptor 1)
- CYBA (cytochrome b-245 alpha chain)
- FLCN (folliculin)
- IL10 (interleukin 10)
- IL6 (interleukin 6)
- IL6R (interleukin 6 receptor)
- MTHFR (methylenetetrahydrofolate reductase)
- NOS3 (nitric oxide synthase 3)
- SCN1A (sodium voltage-gated channel alpha subunit 1)
- SNCA (synuclein alpha)
- STAT3 (signal transducer and activator of transcription 3)
